Transport of nucleotide sugars
Homo sapiens, miEAA, miRPathDB Reactome mature

microRNAs (1):
hsa-miR-302a-5p
